GO term: postsynapse to nucleus signaling pathway
Species: Canis lupus familiaris
Database: Gene Ontology annotations
Description: The series of molecular signals that conveys information from the postsynapse to the nucleus via cytoskeletal transport of a protein from a postsynapse to the component to the nucleus where it affects biochemical processes that occur in the nucleus (e.g DNA transcription, mRNA splicing, or DNA/histone modifications).
Identifier: GO:0099527
Synonyms: postsynaptic signaling to nucleus
Parent terms: is a postsynaptic signal transduction
Aspect: biological process
Evidence codes: IBA biological aspect of ancestor; IEA electronic annotation

Genes annotated directly (2):
- RELA (RELA proto-oncogene, NF-kB subunit): involved in, IEA
- PRR7 (proline rich 7, synaptic): involved in, IBA
